Organism: Homo sapiens
Source: Enrichr library Rummagene signatures
Set type: gene sets mined from supplementary tables of open-access papers
Resource: https://rummagene.com/

Labelled down (66):
- TMEM100 (transmembrane protein 100)
- FAM13B (family with sequence similarity 13 member B)
- ISG15 (ISG15 ubiquitin like modifier)
- APOE (apolipoprotein E)
- HEXIM1 (HEXIM P-TEFb complex subunit 1)
- SULT1A4 (sulfotransferase family 1A member 4)
- CXCL2 (C-X-C motif chemokine ligand 2)
- LCE1C (late cornified envelope 1C)
- CCL7 (C-C motif chemokine ligand 7)
- CDC42EP2 (CDC42 effector protein 2)
- LRG1 (leucine rich alpha-2-glycoprotein 1)
- BIK (BCL2 interacting killer)
- IFIT1 (interferon induced protein with tetratricopeptide repeats 1)
- FAM43A (family with sequence similarity 43 member A)
- APLN (apelin)
- IFIT3 (interferon induced protein with tetratricopeptide repeats 3)
- IER5 (immediate early response 5)
- NPTX1 (neuronal pentraxin 1)
- CYP1B1 (cytochrome P450 family 1 subfamily B member 1)
- ADRB2 (adrenoceptor beta 2)
- MX2 (MX dynamin like GTPase 2)
- MT1X (metallothionein 1X)
- LCE1E (late cornified envelope 1E)
- UBC (ubiquitin C)
- SULT1A3 (sulfotransferase family 1A member 3)
- GPX3 (glutathione peroxidase 3)
- CANT1 (calcium activated nucleotidase 1)
- PHLDA3 (pleckstrin homology like domain family A member 3)
- FABP4 (fatty acid binding protein 4)
- SLC25A25 (solute carrier family 25 member 25)
- F2RL3 (F2R like thrombin or trypsin receptor 3)
- IFIT2 (interferon induced protein with tetratricopeptide repeats 2)
- MN1 (MN1 proto-oncogene, transcriptional regulator)
- ATF3 (activating transcription factor 3)
- ATP11C (ATPase phospholipid transporting 11C (ATP11C blood group))
- LCE1B (late cornified envelope 1B)
- SRSF6 (serine and arginine rich splicing factor 6)
- SULT1A1 (sulfotransferase family 1A member 1)
- BST2 (bone marrow stromal cell antigen 2)
- IFIT1B (interferon induced protein with tetratricopeptide repeats 1B)
- RAB43 (RAB43, member RAS oncogene family)
- CCL2 (C-C motif chemokine ligand 2)
- SULT1A2 (sulfotransferase family 1A member 2)
- BMP4 (bone morphogenetic protein 4)
- CLDN5 (claudin 5)
- CITED4 (Cbp/p300 interacting transactivator with ED-rich tail 4)
- THSD1 (thrombospondin type 1 domain containing 1)
- SAA2 (serum amyloid A2)
- SRSF5 (serine and arginine rich splicing factor 5)
- MOGS (mannosyl-oligosaccharide glucosidase)
- PPP1R15A (protein phosphatase 1 regulatory subunit 15A)
- MX1 (MX dynamin like GTPase 1)
- GPX1 (glutathione peroxidase 1)
- SLC30A1 (solute carrier family 30 member 1)
- ARL4C (ARF like GTPase 4C)
- SLC3A2 (solute carrier family 3 member 2)
- OLFML3 (olfactomedin like 3)
- MT2A (metallothionein 2A)
- CXCL1 (C-X-C motif chemokine ligand 1)
- TP53INP1 (tumor protein p53 inducible nuclear protein 1)
- GCHFR (GTP cyclohydrolase I feedback regulator)
- CXCL3 (C-X-C motif chemokine ligand 3)
- SLC25A43 (solute carrier family 25 member 43)
- ADM (adrenomedullin)
- MDFIC (MyoD family inhibitor domain containing)
- SAA1 (serum amyloid A1)

Gene set: PMC9389243-mmc2.xlsx-down U48 Vs I48-Unnamed 1
Study: PMC9389243
